Gene list: FAM208A
Species: Homo sapiens
Database: Harmonizome dataset Pathway Commons Protein-Protein Interactions
Description: family with sequence similarity 208, member A.  (NCBI Entrez Gene Database, 23272)
Link: http://www.ncbi.nlm.nih.gov/gene/23272
Set type: interacting protein
Association: protein-protein associations from low-throughput or high-throughput protein-protein interaction data
Measurement: association by data aggregation

Genes (11):
- SUZ12 (SUZ12 polycomb repressive complex 2 subunit)
- SUMO2 (small ubiquitin like modifier 2)
- GTF2F2 (general transcription factor IIF subunit 2)
- AP2M1 (adaptor related protein complex 2 subunit mu 1)
- ELAVL1 (ELAV like RNA binding protein 1)
- TOM1L1 (target of myb1 like 1 membrane trafficking protein)
- RNF2 (ring finger protein 2)
- BMI1 (BMI1 proto-oncogene, polycomb ring finger)
- EZH2 (enhancer of zeste 2 polycomb repressive complex 2 subunit)
- TBC1D4 (TBC1 domain family member 4)
- UBC (ubiquitin C)
